Disease: localized osteosarcoma
Species: Danio rerio
Database: Alliance of Genome Resources disease annotations
Description: An osteosarcoma that is confined to a specific site without evidence of spread to other anatomic sites.
Identifier: DOID:3356
Synonyms: localised osteogenic sarcoma; localised osteosarcoma; localized osteogenic sarcoma
Parent terms: is a osteosarcoma
Evidence codes: IEA electronic annotation

Associated genes (1):
- ccng1 (cyclin G1): implicated via orthology, IEA based on CCNG1 (Hsa)
